Gene list: Endothelin Signaling in Arterial Hypertension
Species: Homo sapiens
Database: Enrichr library Elsevier Pathway Collection
Set type: genes taking part in a curated pathway
Resource: http://www.transgene.ru/disease-pathways/

Genes (27):
- MAPK3 (mitogen-activated protein kinase 3)
- GNA11 (G protein subunit alpha 11)
- GNAQ (G protein subunit alpha q)
- CYP11B2 (cytochrome P450 family 11 subfamily B member 2)
- AKT1 (AKT serine/threonine kinase 1)
- PIK3CA (phosphatidylinositol-4,5-bisphosphate 3-kinase catalytic subunit alpha)
- EDNRA (endothelin receptor type A)
- SRC (SRC proto-oncogene, non-receptor tyrosine kinase)
- NR4A2 (nuclear receptor subfamily 4 group A member 2)
- ATF1 (activating transcription factor 1)
- BRAF (B-Raf proto-oncogene, serine/threonine kinase)
- EDNRB (endothelin receptor type B)
- PTK2B (protein tyrosine kinase 2 beta)
- PRKD1 (protein kinase D1)
- PDPK1 (3-phosphoinositide dependent protein kinase 1)
- MAP2K1 (mitogen-activated protein kinase kinase 1)
- CREB1 (cAMP responsive element binding protein 1)
- ITPR1 (inositol 1,4,5-trisphosphate receptor type 1)
- PLCB1 (phospholipase C beta 1)
- MAP2K2 (mitogen-activated protein kinase kinase 2)
- RASGRP1 (RAS guanyl releasing protein 1)
- EDN1 (endothelin 1)
- MAPK1 (mitogen-activated protein kinase 1)
- FOS (Fos proto-oncogene, AP-1 transcription factor subunit)
- RASGRF1 (Ras protein specific guanine nucleotide releasing factor 1)
- MYC (MYC proto-oncogene, bHLH transcription factor)
- JUN (Jun proto-oncogene, AP-1 transcription factor subunit)
